Drosophila persimilis: curated Gene Ontology annotations
Source: UniProt-GOA
Evidence codes: IC inferred by curator; ISS sequence or structural similarity; ND no data

2-oxoglutarate-dependent dioxygenase activity (molecular function, GO:0016706)
- GL12933 (Bifunctional lysine-specific demethylase and histidyl-hydroxylase NO66): enables, ISS

3',5'-cyclic-GMP phosphodiesterase activity (molecular function, GO:0047555)
- Pde6 (cGMP-specific 3',5'-cyclic phosphodiesterase): enables, ISS

3'-5' exonuclease activity (molecular function, GO:0008408)
- WRNexo (3'-5' exonuclease): enables, ISS

AMPylase activity (molecular function, GO:0070733)
- GL25530 (Protein adenylyltransferase Fic): enables, ISS

ATP binding (molecular function, GO:0005524)
- GL14463 (Regulator of telomere elongation helicase 1 homolog): enables, ISS

ATP hydrolysis activity (molecular function, GO:0016887)
- okr (DNA repair and recombination protein RAD54-like): enables, ISS

D-amino acid transmembrane transporter activity (molecular function, GO:0042943)
- NAAT1 (Sodium-dependent nutrient amino acid transporter 1): enables, ISS

DNA binding (molecular function, GO:0003677)
- kay (Transcription factor kayak): enables, ISS

DNA helicase activity (molecular function, GO:0003678)
- GL14463: enables, ISS

DNA-binding transcription factor activity (molecular function, GO:0003700)
- foxo (Forkhead box protein O): enables, ISS

GPI anchor binding (molecular function, GO:0034235)
- qvr (UPAR/Ly6 domain-containing protein qvr): enables, ISS

GTPase activity (molecular function, GO:0003924)
- mRRF2 (Ribosome-releasing factor 2, mitochondrial): enables, ISS
- Ras85D (Ras-like protein 1): enables, ISS

L-tryptophan 2,3-dioxygenase activity (molecular function, GO:0004833)
- v (Tryptophan 2,3-dioxygenase): enables, ISS

N4-(beta-N-acetylglucosaminyl)-L-asparaginase activity (molecular function, GO:0003948)
- GL17147 (Putative N(4)-(beta-N-acetylglucosaminyl)-L-asparaginase GL17147): enables, ISS

Wnt-protein binding (molecular function, GO:0017147)
- wls (Protein wntless): enables, ISS

amino acid:sodium symporter activity (molecular function, GO:0005283)
- NAAT1: enables, ISS

carboxylic ester hydrolase activity (molecular function, GO:0052689)
- sws (Neuropathy target esterase sws): enables, ISS

cell adhesion molecule binding (molecular function, GO:0050839)
- otk (Tyrosine-protein kinase-like otk): enables, ISS

cholesterol-protein transferase activity (molecular function, GO:0140853)
- hh (Protein hedgehog): enables, ISS

chromatin binding (molecular function, GO:0003682)
- caly (Ubiquitin carboxyl-terminal hydrolase calypso): enables, ISS

chromatin insulator sequence binding (molecular function, GO:0043035)
- e(y)2 (Enhancer of yellow 2 transcription factor): enables, ISS

cysteine-type deubiquitinase activity (molecular function, GO:0004843)
- caly: enables, ISS

cytochrome-c oxidase activity (molecular function, GO:0004129)
- mt:CoII (Cytochrome c oxidase subunit 2): enables, ISS

dynein complex binding (molecular function, GO:0070840)
- dtr (Dynein axonemal assembly factor 1 homolog): enables, ISS

endopeptidase activity (molecular function, GO:0004175)
- hh: enables, ISS

glutamate-gated receptor activity (molecular function, GO:0004970)
- Nmdar1 (Glutamate [NMDA] receptor subunit 1): enables, ISS

heme binding (molecular function, GO:0020037)
- v: enables, ISS

heparin binding (molecular function, GO:0008201)
- iHog (Interference hedgehog): enables, ISS

histone H3K36 demethylase activity (molecular function, GO:0051864)
- GL12933: enables, ISS

histone H3K4me/H3K4me2/H3K4me3 demethylase activity (molecular function, GO:0034647)
- GL12933: enables, ISS

histone H3R17 methyltransferase activity (molecular function, GO:0035642)
- Art4 (Histone-arginine methyltransferase CARMER): enables, ISS

histone H3R2 methyltransferase activity (molecular function, GO:0070611)
- Art4: enables, ISS

histone H3R26 methyltransferase activity (molecular function, GO:0140903)
- Art4: enables, ISS

iron ion binding (molecular function, GO:0005506)
- GL12933: enables, ISS

iron-sulfur cluster binding (molecular function, GO:0051536)
- Nubp1 (Cytosolic Fe-S cluster assembly factor Nubp1 homolog): enables, ISS

methylthioribulose 1-phosphate dehydratase activity (molecular function, GO:0046570)
- GL19864 (Probable methylthioribulose-1-phosphate dehydratase): enables, ISS

microtubule binding (molecular function, GO:0008017)
- spas (Spastin): enables, ISS
- Jupiter (Microtubule-associated protein Jupiter): enables, ISS
- hook (Protein hook): enables, ISS

microtubule severing ATPase activity (molecular function, GO:0008568)
- spas: enables, ISS

molecular_function (molecular function, GO:0003674)
- GL13432 (NFU1 iron-sulfur cluster scaffold homolog, mitochondrial): enables, ND
- GL16587 (NAD(P)H-hydrate epimerase): enables, ND
- WDY (WD repeat-containing protein on Y chromosome): enables, ND
- GL19323 (FHIP family protein GL19323): enables, ND
- GL12389 (WD repeat-containing protein 55 homolog): enables, ND
- cue (Protein cueball): enables, ND
- clu (Protein clueless): enables, ND
- GL11711 (Protein crossbronx-like): enables, ND
- GL17509 (L-asparaginase-like protein GL17509): enables, ND
- cbx (Protein crossbronx): enables, ND

molybdenum cofactor sulfurtransferase activity (molecular function, GO:0008265)
- mal (Molybdenum cofactor sulfurase): enables, ISS

molybdopterin synthase activity (molecular function, GO:0030366)
- Mocs2B (Molybdopterin synthase catalytic subunit): contributes to, ISS

molybdopterin-synthase sulfurtransferase activity (molecular function, GO:0061604)
- Uba4 (Adenylyltransferase and sulfurtransferase MOCS3): enables, ISS

neutral L-amino acid transmembrane transporter activity (molecular function, GO:0015175)
- NAAT1: enables, ISS

phosphatidylcholine lysophospholipase A1 activity (molecular function, GO:0004622)
- sws: enables, ISS

protein homodimerization activity (molecular function, GO:0042803)
- iHog: enables, ISS

protein kinase activity (molecular function, GO:0004672)
- otk: enables, ISS

protein serine kinase activity (molecular function, GO:0106310)
- GL21140 (Serine/threonine-protein kinase GL21140): enables, ISS

protein serine/threonine kinase activity (molecular function, GO:0004674)
- GL21140: enables, ISS

protein serine/threonine phosphatase activity (molecular function, GO:0004722)
- fig (Protein phosphatase PTC7 homolog fig): enables, ISS

protein-arginine omega-N asymmetric methyltransferase activity (molecular function, GO:0035242)
- Art4: enables, ISS

protein-arginine omega-N monomethyltransferase activity (molecular function, GO:0035241)
- Art4: enables, ISS

protein-arginine omega-N symmetric methyltransferase activity (molecular function, GO:0035243)
- Art7 (Protein arginine N-methyltransferase 7): enables, ISS

ribosome binding (molecular function, GO:0043022)
- RpS21 (Small ribosomal subunit protein eS21): enables, ISS

signaling receptor activity (molecular function, GO:0038023)
- otk: enables, ISS

structural constituent of cytoskeleton (molecular function, GO:0005200)
- Jupiter: enables, ISS

structural constituent of vitelline membrane (molecular function, GO:0008316)
- Vm32E (Vitelline membrane protein Vm32E): enables, ISS

tRNA binding (molecular function, GO:0000049)
- GL16852 (Cytoplasmic tRNA 2-thiolation protein 1): enables, ISS

transcription cis-regulatory region binding (molecular function, GO:0000976)
- mael2 (Protein maelstrom 2): enables, ISS
- mael1 (Protein maelstrom 1): enables, ISS

translation initiation factor activity (molecular function, GO:0003743)
- eIF3b (Eukaryotic translation initiation factor 3 subunit B): enables, ISS
- eIF3d1 (Eukaryotic translation initiation factor 3 subunit D-1): enables, ISS
- eIF3d2 (Eukaryotic translation initiation factor 3 subunit D-2): enables, ISS
- eIF3a (Eukaryotic translation initiation factor 3 subunit A): enables, ISS

trehalose transmembrane transporter activity (molecular function, GO:0015574)
- Tret1 (Facilitated trehalose transporter Tret1): enables, ISS

zinc ion binding (molecular function, GO:0008270)
- GL19864: enables, ISS

D-amino acid transport (biological process, GO:0042940)
- NAAT1: involved in, ISS

DNA synthesis involved in double-strand break repair via homologous recombination (biological process, GO:0043150)
- okr: involved in, ISS

L-tryptophan catabolic process (biological process, GO:0006569)
- v: involved in, ISS

Mo-molybdopterin cofactor biosynthetic process (biological process, GO:0006777)
- mal: involved in, ISS
- Mocs2B: involved in, ISS
- Uba4: involved in, ISS

anaphase-promoting complex-dependent catabolic process (biological process, GO:0031145)
- GL16001 (Ubiquitin-conjugating enzyme E2 S): involved in, ISS

biological_process (biological process, GO:0008150)
- GL13432: involved in, ND
- GL16587: involved in, ND
- Est-5A (Esterase-5A): involved in, ND
- WDY: involved in, ND
- GL19323: involved in, ND
- GL12389: involved in, ND
- Est-5C (Esterase-5C): involved in, ND
- clu: involved in, ND
- GL11711: involved in, ND
- Est-5B (Esterase-5B): involved in, ND
- GL17509: involved in, ND
- cbx: involved in, ND

cGMP metabolic process (biological process, GO:0046068)
- Pde6: involved in, ISS

calcium ion homeostasis (biological process, GO:0055074)
- Nmdar1: involved in, ISS

cell adhesion (biological process, GO:0007155)
- otk: involved in, ISS

chemical synaptic transmission (biological process, GO:0007268)
- Nmdar1: involved in, ISS

chromatin organization (biological process, GO:0006325)
- Sgf11 (SAGA-associated factor 11 homolog): involved in, ISS

chromatin remodeling (biological process, GO:0006338)
- okr: involved in, ISS
- Art4: involved in, ISS

cilium assembly (biological process, GO:0060271)
- dtr: involved in, ISS

cytoskeleton-dependent intracellular transport (biological process, GO:0030705)
- hook: involved in, ISS

determination of adult lifespan (biological process, GO:0008340)
- hook: involved in, ISS

dorsal/ventral pattern formation (biological process, GO:0009953)
- eca (Transmembrane emp24 domain-containing protein eca): involved in, ISS
- bai (Transmembrane emp24 domain-containing protein bai): involved in, ISS

double-strand break repair via homologous recombination (biological process, GO:0000724)
- okr: involved in, ISS

embryo development ending in birth or egg hatching (biological process, GO:0009792)
- kay: involved in, ISS

endocytosis (biological process, GO:0006897)
- hook: involved in, ISS

epigenetic regulation of gene expression (biological process, GO:0040029)
- caly: involved in, ISS

exit from mitosis (biological process, GO:0010458)
- GL16001: involved in, ISS

flagellated sperm motility (biological process, GO:0030317)
- asun (Protein asunder): involved in, ISS

germ-line stem cell population maintenance (biological process, GO:0030718)
- mael2: involved in, ISS
- mael1: involved in, ISS

glucose homeostasis (biological process, GO:0042593)
- foxo: involved in, ISS

heterochromatin formation (biological process, GO:0031507)
- caly: involved in, ISS

imaginal disc-derived wing margin morphogenesis (biological process, GO:0008587)
- wls: involved in, ISS

ionotropic glutamate receptor signaling pathway (biological process, GO:0035235)
- Nmdar1: involved in, ISS

iron-sulfur cluster assembly (biological process, GO:0016226)
- GL21135 (Probable cytosolic Fe-S cluster assembly factor GL21135): involved in, ISS
- Nubp1: involved in, ISS

lipid metabolic process (biological process, GO:0006629)
- sws: involved in, ISS

long-term memory (biological process, GO:0007616)
- Nmdar1: involved in, ISS

mRNA export from nucleus (biological process, GO:0006406)
- e(y)2: involved in, ISS

maintenance of mitotic sister chromatid cohesion (biological process, GO:0034088)
- Dper\GL18991 (Nipped-B protein): involved in, ISS
- GL22140 (MAU2 chromatid cohesion factor homolog): involved in, ISS

male meiosis chromosome separation (biological process, GO:0051308)
- tef (Protein teflon): involved in, ISS

maturation of LSU-rRNA from tricistronic rRNA transcript (SSU-rRNA, 5.8S rRNA, LSU-rRNA) (biological process, GO:0000463)
- GL26386 (Ribosome biogenesis protein WDR12 homolog): involved in, ISS
- GL19215 (Pescadillo homolog): involved in, ISS

meiotic DNA repair synthesis (biological process, GO:0000711)
- okr: involved in, ISS

meiotic metaphase chromosome alignment (biological process, GO:0051311)
- Spc25 (Kinetochore protein Spc25): involved in, ISS

meiotic spindle organization (biological process, GO:0000212)
- Spc25: involved in, ISS

membrane organization (biological process, GO:0061024)
- sws: involved in, ISS

microtubule severing (biological process, GO:0051013)
- spas: involved in, ISS

mitochondrial electron transport, succinate to ubiquinone (biological process, GO:0006121)
- GL17204 (Succinate dehydrogenase assembly factor 2-B, mitochondrial): involved in, ISS
- GL10881 (Succinate dehydrogenase assembly factor 2-A, mitochondrial): involved in, ISS

mitochondrial translation (biological process, GO:0032543)
- mRRF2: involved in, ISS

mitotic metaphase chromosome alignment (biological process, GO:0007080)
- Spc25: involved in, ISS

negative regulation of DNA-templated transcription (biological process, GO:0045892)
- GL12933: involved in, ISS
- mael2: involved in, ISS
- mael1: involved in, ISS

negative regulation of cell growth (biological process, GO:0030308)
- foxo: involved in, ISS

negative regulation of cell population proliferation (biological process, GO:0008285)
- foxo: acts upstream of, ISS

negative regulation of insulin receptor signaling pathway (biological process, GO:0046627)
- foxo: involved in, ISS

negative regulation of mitotic recombination (biological process, GO:0045950)
- WRNexo: involved in, ISS

negative regulation of synaptic assembly at neuromuscular junction (biological process, GO:0045886)
- Fsn (F-box/SPRY domain-containing protein 1): involved in, ISS
- dbo (Kelch-like protein diablo): involved in, ISS

neuromuscular synaptic transmission (biological process, GO:0007274)
- Fsn: involved in, ISS

neuron apoptotic process (biological process, GO:0051402)
- sws: involved in, ISS

neutral amino acid transport (biological process, GO:0015804)
- NAAT1: involved in, ISS

nuclear-transcribed mRNA catabolic process, nonsense-mediated decay (biological process, GO:0000184)
- GL17013 (Nonsense-mediated mRNA decay factor SMG8): involved in, ISS

olfactory learning (biological process, GO:0008355)
- Nmdar1: involved in, ISS

oogenesis (biological process, GO:0048477)
- wuho (tRNA (guanine-N(7)-)-methyltransferase non-catalytic subunit wuho): involved in, ISS

peptidyl-arginine methylation, to asymmetrical-dimethyl arginine (biological process, GO:0019919)
- Art4: involved in, ISS

phosphatidylcholine metabolic process (biological process, GO:0046470)
- sws: involved in, ISS

photoreceptor cell differentiation (biological process, GO:0046530)
- flower (Calcium channel flower): involved in, ISS

piRNA processing (biological process, GO:0034587)
- mael2: involved in, ISS
- mael1: involved in, ISS

positive regulation of DNA-templated transcription (biological process, GO:0045893)
- Sgf11: involved in, ISS
- Eaf (Ell-associated factor Eaf): involved in, ISS

positive regulation of Wnt signaling pathway (biological process, GO:0030177)
- wls: involved in, ISS

positive regulation of microtubule polymerization (biological process, GO:0031116)
- Jupiter: involved in, ISS

positive regulation of protein secretion (biological process, GO:0050714)
- wls: involved in, ISS

positive regulation of transcription by RNA polymerase II (biological process, GO:0045944)
- e(y)2: involved in, ISS

primary miRNA processing (biological process, GO:0031053)
- Ars2 (Serrate RNA effector molecule homolog): involved in, ISS

protein N-linked glycosylation (biological process, GO:0006487)
- GL16887 (Dolichyl-diphosphooligosaccharide--protein glycosyltransferase subunit 4): involved in, ISS

protein adenylylation (biological process, GO:0018117)
- GL25530: involved in, ISS

protein autoprocessing (biological process, GO:0016540)
- hh: involved in, ISS

protein deglycosylation (biological process, GO:0006517)
- GL17147: involved in, ISS

protein maturation (biological process, GO:0051604)
- Ciao1 (Probable cytosolic iron-sulfur protein assembly protein Ciao1): involved in, ISS

protein-FAD linkage (biological process, GO:0018293)
- GL17204: involved in, ISS
- GL10881: involved in, ISS

regulation of DNA-templated transcription (biological process, GO:0006355)
- foxo: involved in, ISS
- Art4: involved in, ISS

regulation of cell population proliferation (biological process, GO:0042127)
- RpS21: involved in, ISS

regulation of circadian sleep/wake cycle, sleep (biological process, GO:0045187)
- qvr: involved in, ISS

regulation of double-strand break repair via homologous recombination (biological process, GO:0010569)
- GL14463: involved in, ISS

regulation of fertilization (biological process, GO:0080154)
- asun: involved in, ISS

regulation of intracellular protein transport (biological process, GO:0033157)
- wls: involved in, ISS

regulation of lipid metabolic process (biological process, GO:0019216)
- foxo: involved in, ISS

regulation of membrane potential (biological process, GO:0042391)
- Nmdar1: involved in, ISS

regulation of mitotic cell cycle (biological process, GO:0007346)
- asun: involved in, ISS

regulation of transcription by RNA polymerase II (biological process, GO:0006357)
- ATbp (AT-rich binding protein): involved in, ISS

regulation of translational initiation (biological process, GO:0006446)
- eIF3b: involved in, ISS
- eIF3d1: involved in, ISS
- eIF3d2: involved in, ISS
- eIF3a: involved in, ISS

regulatory ncRNA-mediated gene silencing (biological process, GO:0031047)
- mael2: involved in, ISS
- mael1: involved in, ISS

regulatory ncRNA-mediated post-transcriptional gene silencing (biological process, GO:0035194)
- Ars2: involved in, ISS

response to UV (biological process, GO:0009411)
- TotZ (Protein Turandot Z): involved in, ISS

response to bacterium (biological process, GO:0009617)
- TotX (Protein Turandot X): involved in, ISS

response to heat (biological process, GO:0009408)
- TotZ: involved in, ISS
- TotX: involved in, ISS

response to ionizing radiation (biological process, GO:0010212)
- okr: involved in, ISS

response to oxidative stress (biological process, GO:0006979)
- TotZ: involved in, ISS
- TotX: involved in, ISS

retinal ganglion cell axon guidance (biological process, GO:0031290)
- otk: involved in, ISS

ribosomal small subunit biogenesis (biological process, GO:0042274)
- Mat89Ba (Nucleolar protein 6): involved in, ISS

ribosome disassembly (biological process, GO:0032790)
- mRRF2: involved in, ISS

segment polarity determination (biological process, GO:0007367)
- hh: involved in, ISS
- wls: involved in, ISS

smoothened signaling pathway (biological process, GO:0007224)
- iHog: involved in, ISS

sodium ion transport (biological process, GO:0006814)
- NAAT1: involved in, ISS

sperm individualization (biological process, GO:0007291)
- soti (Male-specific protein scotti): involved in, ISS

spermatogenesis (biological process, GO:0007283)
- mael2: involved in, ISS
- mael1: involved in, ISS
- wuho: involved in, ISS

synaptic vesicle endocytosis (biological process, GO:0048488)
- flower: involved in, ISS

tRNA splicing, via endonucleolytic cleavage and ligation (biological process, GO:0006388)
- cbc (Protein CLP1 homolog): involved in, ISS

tRNA thio-modification (biological process, GO:0034227)
- GL16852: involved in, ISS
- GL21098 (Cytoplasmic tRNA 2-thiolation protein 2): involved in, ISS

tRNA wobble uridine modification (biological process, GO:0002098)
- GL16852: involved in, ISS
- GL21098: involved in, ISS

trehalose transport (biological process, GO:0015771)
- Tret1: involved in, ISS

vitelline membrane formation involved in chorion-containing eggshell formation (biological process, GO:0007305)
- Vm32E: involved in, ISS

Golgi membrane (cellular component, GO:0000139)
- wls: located in, ISS

NMDA selective glutamate receptor complex (cellular component, GO:0017146)
- Nmdar1: part of, ISS

Ndc80 complex (cellular component, GO:0031262)
- Spc25: part of, ISS

P granule (cellular component, GO:0043186)
- mael2: located in, ISS
- mael1: located in, ISS

PR-DUB complex (cellular component, GO:0035517)
- caly: part of, ISS

PeBoW complex (cellular component, GO:0070545)
- GL26386: part of, ISS

SAGA complex (cellular component, GO:0000124)
- Sgf11: part of, ISS
- e(y)2: part of, ISS

SMC loading complex (cellular component, GO:0032116)
- Dper\GL18991: part of, ISS
- GL22140: part of, ISS

autosome (cellular component, GO:0030849)
- tef: located in, ISS

axoneme (cellular component, GO:0005930)
- dtr: located in, ISS

cellular_component (cellular component, GO:0005575)
- GL13432: is active in, ND
- GL16587: is active in, ND
- Est-5A: is active in, ND
- WDY: is active in, ND
- GL19323: is active in, ND
- GL12389: is active in, ND
- cue: is active in, ND
- Est-5C: is active in, ND
- clu: is active in, ND
- GL11711: is active in, ND
- Est-5B: is active in, ND
- GL17509: is active in, ND
- cbx: is active in, ND

centrosome (cellular component, GO:0005813)
- spas: located in, ISS

chromatin (cellular component, GO:0000785)
- caly: located in, ISS
- GL22140: located in, ISS

chromosome (cellular component, GO:0005694)
- Mat89Ba: located in, ISS

condensed nuclear chromosome (cellular component, GO:0000794)
- Mat89Ba: located in, ISS

cytoplasm (cellular component, GO:0005737)
- mael2: located in, ISS
- foxo: located in, ISS
- hh: located in, ISS
- asun: located in, ISS
- RpS21: located in, ISS
- Jupiter: located in, ISS
- mael1: located in, ISS
- wuho: located in, ISS
- Art4: located in, ISS
- king-tubby (Protein king tubby): located in, ISS
- PrBP (Probable cGMP 3',5'-cyclic phosphodiesterase subunit delta): located in, ISS

cytosol (cellular component, GO:0005829)
- GL16852: located in, ISS
- GL21098: located in, ISS
- Mocs2B: located in, ISS
- Uba4: located in, ISS
- Jupiter: located in, ISS
- Nubp1: located in, ISS

endoplasmic reticulum membrane (cellular component, GO:0005789)
- Ddrgk1 (DDRGK domain-containing protein 1): located in, ISS
- sws: located in, ISS; is active in, ISS
- wls: located in, ISS

endosome (cellular component, GO:0005768)
- flower: located in, ISS
- hook: located in, ISS

endosome membrane (cellular component, GO:0010008)
- wls: located in, ISS

eukaryotic translation initiation factor 3 complex (cellular component, GO:0005852)
- eIF3b: part of, ISS
- eIF3d1: part of, ISS
- eIF3d2: part of, ISS
- eIF3a: part of, ISS

extracellular region (cellular component, GO:0005576)
- Manf (Mesencephalic astrocyte-derived neurotrophic factor homolog): located in, ISS
- TotZ: located in, ISS
- Vm32E: located in, ISS
- TotX: located in, ISS

female germ cell nucleus (cellular component, GO:0001674)
- wuho: located in, ISS

lysosome (cellular component, GO:0005764)
- GL17147: located in, ISS

male germ cell nucleus (cellular component, GO:0001673)
- wuho: located in, ISS

membrane (cellular component, GO:0016020)
- GL25530: located in, ISS
- Pde6: located in, ISS
- iHog: located in, ISS
- Ras85D: located in, ISS

membrane raft (cellular component, GO:0045121)
- qvr: located in, ISS

microtubule associated complex (cellular component, GO:0005875)
- Jupiter: part of, ISS

mitochondrial inner membrane (cellular component, GO:0005743)
- mt:CoII: located in, ISS

mitochondrial intermembrane space (cellular component, GO:0005758)
- HtrA2 (Serine protease HTRA2, mitochondrial): located in, ISS

mitochondrial membrane (cellular component, GO:0031966)
- HtrA2: located in, ISS

mitochondrial outer membrane (cellular component, GO:0005741)
- Pgam5 (Serine/threonine-protein phosphatase Pgam5, mitochondrial): located in, ISS

mitochondrion (cellular component, GO:0005739)
- GL17204: located in, ISS
- GL10881: located in, ISS

molybdopterin synthase complex (cellular component, GO:1990140)
- Mocs2B: part of, ISS

neuromuscular junction (cellular component, GO:0031594)
- Fsn: located in, ISS
- wls: located in, ISS

nuclear pore (cellular component, GO:0005643)
- e(y)2: part of, ISS

nucleolus (cellular component, GO:0005730)
- GL19215: located in, ISS

nucleoplasm (cellular component, GO:0005654)
- Eaf: located in, ISS
- GL22140: located in, ISS
- GL19215: located in, ISS
- Ars2: located in, ISS

nucleus (cellular component, GO:0005634)
- GL12933: located in, ISS
- okr: located in, ISS
- mael2: located in, ISS
- WRNexo: located in, ISS
- Eaf: located in, ISS
- foxo: located in, ISS
- caly: located in, ISS
- tef: located in, ISS
- hh: located in, ISS
- asun: located in, ISS
- ATbp: located in, ISS
- kay: located in, ISS
- GL14463: located in, ISS
- Jupiter: located in, ISS
- mael1: located in, ISS
- GL22140: located in, ISS
- wuho: located in, ISS
- Art4: located in, ISS
- king-tubby: located in, ISS
- ohgt (Protein cereblon): located in, ISS
- PrBP: located in, ISS
- Spc25: located in, ISS

oligosaccharyltransferase complex (cellular component, GO:0008250)
- GL16887: part of, ISS

perinuclear region of cytoplasm (cellular component, GO:0048471)
- mael2: located in, ISS
- mael1: located in, ISS

plasma membrane (cellular component, GO:0005886)
- Snmp1 (Sensory neuron membrane protein 1): located in, ISS
- Tret1: located in, ISS
- Nmdar1: located in, ISS
- hh: located in, ISS
- NAAT1: located in, IC PMID:18718864
- otk: located in, ISS
- Pde6: located in, ISS
- wls: located in, ISS
- qvr: located in, ISS
- Ras85D: located in, ISS

postsynaptic density (cellular component, GO:0014069)
- Nmdar1: located in, ISS

postsynaptic membrane (cellular component, GO:0045211)
- Nmdar1: located in, ISS
- wls: located in, ISS

presynaptic membrane (cellular component, GO:0042734)
- flower: located in, ISS
- wls: located in, ISS

ribosome (cellular component, GO:0005840)
- RpS21: located in, ISS

rough endoplasmic reticulum (cellular component, GO:0005791)
- RpS21: located in, ISS

small-subunit processome (cellular component, GO:0032040)
- Mat89Ba: part of, ISS

synapse (cellular component, GO:0045202)
- Fsn: located in, ISS
- hook: located in, ISS

synaptic vesicle membrane (cellular component, GO:0030672)
- flower: located in, ISS
- wls: located in, ISS

tRNA-intron endonuclease complex (cellular component, GO:0000214)
- cbc: part of, ISS
